Gene set: PMC6616656 F2
Species: Homo sapiens
Database: Enrichr library PFOCR Pathways 2023
Study: PMC6616656
Set type: genes read from a pathway figure of a published paper
Resource: https://pfocr.wikipathways.org/

Genes (10):
- SMAD2 (SMAD family member 2)
- SMAD4 (SMAD family member 4)
- DAND5 (DAN domain BMP antagonist family member 5)
- LEFTY2 (left-right determination factor 2)
- LEFTY1 (left-right determination factor 1)
- NODAL (nodal growth differentiation factor)
- SMAD7 (SMAD family member 7)
- FOXH1 (forkhead box H1)
- SMAD3 (SMAD family member 3)
- PITX2 (paired like homeodomain 2)
